Organism: Dictyostelium discoideum
Source: Gene Ontology annotations
Aspect: molecular function
Evidence codes: IBA biological aspect of ancestor

Genes annotated directly (1):
- DDB_G0289195: enables, IBA

GO term: arginase activity
Catalysis of the reaction: L-arginine + H2O = L-ornithine + urea.
Identifier: GO:0004053
Parent terms: is a hydrolase activity, acting on carbon-nitrogen (but not peptide) bonds, in linear amidines
